Organism: Mus musculus
Source: miEAA, KEGG mature

microRNAs (95):
mmu-let-7b-5p mmu-miR-10a-3p mmu-miR-10a-5p mmu-miR-10b-5p mmu-miR-1190 mmu-miR-1195 mmu-miR-1199-5p mmu-miR-124-3p mmu-miR-1264-3p mmu-miR-129-1-3p mmu-miR-129-2-3p mmu-miR-1298-5p mmu-miR-133a-3p mmu-miR-134-5p mmu-miR-136-5p mmu-miR-139-5p mmu-miR-142a-3p mmu-miR-149-5p mmu-miR-15a-5p mmu-miR-15b-5p mmu-miR-16-5p mmu-miR-17-5p mmu-miR-181a-5p mmu-miR-181b-5p mmu-miR-181c-5p
mmu-miR-181d-5p mmu-miR-182-5p mmu-miR-185-5p mmu-miR-1907 mmu-miR-1912-3p mmu-miR-1941-3p mmu-miR-1946a mmu-miR-1946b mmu-miR-195a-5p mmu-miR-1968-5p mmu-miR-19b-3p mmu-miR-207 mmu-miR-27a-5p mmu-miR-298-5p mmu-miR-301b-3p mmu-miR-3064-5p mmu-miR-3065-5p mmu-miR-3069-5p mmu-miR-3082-3p mmu-miR-3082-5p mmu-miR-3085-3p mmu-miR-3087-3p mmu-miR-3089-5p mmu-miR-3097-3p mmu-miR-3099-3p
mmu-miR-322-5p mmu-miR-324-3p mmu-miR-326-3p mmu-miR-330-5p mmu-miR-335-3p mmu-miR-339-5p mmu-miR-340-5p mmu-miR-342-3p mmu-miR-3473a mmu-miR-3473c mmu-miR-3475-3p mmu-miR-34a-5p mmu-miR-34b-5p mmu-miR-34c-5p mmu-miR-362-5p mmu-miR-363-5p mmu-miR-377-3p mmu-miR-380-3p mmu-miR-380-5p mmu-miR-425-5p mmu-miR-449a-5p mmu-miR-449b mmu-miR-449c-5p mmu-miR-466g mmu-miR-497a-5p
mmu-miR-503-5p mmu-miR-5114 mmu-miR-5133 mmu-miR-5135 mmu-miR-546 mmu-miR-664-3p mmu-miR-665-3p mmu-miR-669g mmu-miR-706 mmu-miR-709 mmu-miR-717 mmu-miR-759 mmu-miR-764-3p mmu-miR-7a-5p mmu-miR-7b-5p mmu-miR-804 mmu-miR-876-5p mmu-miR-877-5p mmu-miR-882 mmu-miR-9-5p

microRNA set: Vasopressin-regulated water reabsorption
